# glycine:proton antiporter activity

Organism: Xenopus tropicalis
Source: Gene Ontology annotations
Aspect: molecular function
Evidence codes: ISS sequence or structural similarity

Enables the transfer of a solute or solutes from one side of a membrane to the other according to the reaction: glycine(out) + H+(in) = glycine(in) + H+(out).

Genes annotated directly (1):
- slc32a1 (solute carrier family 32 member 1): enables, ISS

Identifier: GO:0140799
Parent terms: is a proton transmembrane transporter activity; is a glycine transmembrane transporter activity; is a amino acid:monoatomic cation antiporter activity
